Organism: Homo sapiens
Source: miEAA, MNDR precursor

microRNAs (6):
- hsa-mir-150
- hsa-mir-155
- hsa-mir-223
- hsa-mir-23a
- hsa-mir-30e
- hsa-mir-3945

microRNA set: Traumatic brain injury
